Phenotype: rhombomere
Species: Danio rerio
Database: ZFIN single-gene phenotypes, by affected structure or process
Description: A segment of the developing hindbrain.
Identifier: ZFA:0001064
Synonyms: hindbrain segment; rhombomeres
Parent terms: is a neuromere; part of hindbrain
Child terms with annotated genes: rhombomere 6 (18); rhombomere 2 (12); rhombomere 5 (32); rhombomere 3 (27); rhombomere 7 (7); rhombomere 1 (7); rhombomere 4 (56); roof plate rhombomere region (2)
Aspect: zebrafish anatomy

Genes whose perturbation gives this phenotype (25):
- ccnd1 (cyclin D1): (compartment boundary decreased amount) ccnd1<pfu6/pfu6>; pfu103Tg/pfu103Tg ZDB-PUB-241204-10
- cenpw (centromere protein W): (neuron decreased amount) knu3Tg + MO2-cenpw ZDB-PUB-110816-18
- cep41 (centrosomal protein 41): (disorganized) AB + MO1-cep41 ZDB-PUB-190122-11
- dla (deltaA): (morphology) dla<dx2/dx2> ZDB-PUB-040916-2
- epha4a (eph receptor A4a): (compartment boundary disorganized) AB + MO3-epha4a ZDB-PUB-120830-24; (compartment boundary decreased amount) ens1Tg + MO1-epha4a ZDB-PUB-180404-3
- gdf3 (growth differentiation factor 3): (increased width) WT + MO5-gdf3 ZDB-PUB-140604-3
- gldc (glycine decarboxylase): (spatial pattern) WT + MO1-gldc + MO2-gldc ZDB-PUB-221224-9
- gpc4 (glypican 4): (increased width) gpc4<m119/m119> ZDB-PUB-080422-11
- hes4 (hes family bHLH transcription factor 4): (neuron increased amount) knu3Tg/knu3Tg; pfu102Tg/pfu102Tg + MO2-her9 ZDB-PUB-241204-10; (cell division decreased rate) pfu103Tg/pfu103Tg + MO2-her9 ZDB-PUB-241204-10; (neuron increased amount) knu3Tg/knu3Tg; pfu102Tg/pfu102Tg + CRISPR5-her9 + CRISPR6-her9 + CRISPR7-her9 + CRISPR8-her9 ZDB-PUB-241204-10; 14 more
- mafba (MAF bZIP transcription factor Ba): (primary neuron disorganized) mafba<b337/b337> (AB) ZDB-PUB-040916-2
- mib1 (MIB E3 ubiquitin protein ligase 1): (morphology) mib1<ta52b/ta52b> ZDB-PUB-970210-17; (primary neuron increased amount) mib1<ta52b/ta52b> ZDB-PUB-040916-2; (morphology) mib1<ta52b/ta52b> ZDB-PUB-040916-2; 1 more
- nde1 (nudE neurodevelopment protein 1): (apoptotic process increased process quality) nde1<zf3784/zf3784> (TU) ZDB-PUB-220305-9
- notch3 (notch receptor 3): (radial glial cell spatial pattern) notch3<fh332/fh332>; pfu102Tg/pfu102Tg ZDB-PUB-220609-6
- nr0b1 (nuclear receptor subfamily 0, group B, member 1): (deformed) WT + MO3-nr0b1 ZDB-PUB-120410-7
- pax6a (paired box 6a): (condensed) WT + MO1-pax6a ZDB-PUB-061020-4
- pax6b (paired box 6b): (condensed) WT + MO1-pax6b ZDB-PUB-061020-4
- pknox1.1 (pbx/knotted 1 homeobox 1.1): (neuron organization quality) WT + MO2-pknox1.1 ZDB-PUB-040109-2
- pou5f3 (POU domain, class 5, transcription factor 3): (primary neuron disorganized) pou5f3<hi349Tg/hi349Tg> ZDB-PUB-040916-2; (primary neuron crowded) pou5f3<hi349Tg/hi349Tg> ZDB-PUB-040916-2
- prickle1a (prickle homolog 1a): (condensed) WT + MO1-prickle1a ZDB-PUB-030728-18
- rac3b (Rac family small GTPase 3b): (anatomical compartment boundary decreased amount) WT + MO1-rac3b + MO4-tp53 ZDB-PUB-190706-4; (anatomical compartment boundary decreased amount) mw50Tg + MO1-rac3b + MO4-tp53 ZDB-PUB-190706-4; (cell mislocalised) zf278Et + MO1-rac3b ZDB-PUB-180404-3
- rnf152 (ring finger protein 152): (decreased size) WT + MO1-rnf152 ZDB-PUB-171226-2
- setdb2 (SET domain bifurcated histone lysine methyltransferase 2): (increased width) WT + MO1-setdb2 ZDB-PUB-140604-3
- sfpq (splicing factor proline/glutamine-rich): (anatomical compartment boundary decreased amount) sfpq<kg41/kg41> ZDB-PUB-210413-2; (compartment boundary absent) sfpq<kg41/kg41> ZDB-PUB-170411-8
- tcf7l1b (transcription factor 7 like 1b): (morphology) WT + MO1-tcf7l1b ZDB-PUB-030319-1; (primary neuron disorganized) AB + MO1-tcf7l1b ZDB-PUB-040916-2; (primary neuron crowded) AB + MO1-tcf7l1b ZDB-PUB-040916-2
- vangl2 (VANGL planar cell polarity protein 2): (condensed) vangl2<m209/m209> ZDB-PUB-030728-18

Further genes annotated to more specific terms (83):
- aldh1a2 (aldehyde dehydrogenase 1 family, member A2)
- aldh1a3 (aldehyde dehydrogenase 1 family, member A3)
- apex1 (apurinic/apyrimidinic endodeoxyribonuclease 1)
- appb (amyloid beta precursor protein b)
- atoh1c (atonal bHLH transcription factor 1c)
- auts2a (activator of transcription and developmental regulator AUTS2 a)
- bmp2b (bone morphogenetic protein 2b)
- bmp7a (bone morphogenetic protein 7a)
- brd2a (bromodomain containing 2a)
- cacng2a (calcium voltage-gated channel auxiliary subunit gamma 2a)
- cacng2b (calcium voltage-gated channel auxiliary subunit gamma 2b)
- camk2a (calcium/calmodulin dependent protein kinase II alpha)
- casr (calcium sensing receptor)
- ccnk (cyclin K)
- ccsapb (centriole, cilia and spindle associated protein b)
- cdh11 (cadherin 11, type 2, OB-cadherin (osteoblast))
- cdh2 (cadherin 2, type 1, N-cadherin (neuronal))
- chd7 (chromodomain helicase DNA binding protein 7)
- cntn2 (contactin 2)
- ctnna1 (catenin alpha 1)
- cyp26a1 (cytochrome P450 family 26 subfamily A member 1)
- cyp26b1 (cytochrome P450 family 26 subfamily B member 1)
- dcc (DCC netrin 1 receptor)
- dolk (dolichol kinase)
- dpysl2b (dihydropyrimidinase like 2b)
- dusp2 (dual specificity phosphatase 2)
- dusp6 (dual specificity phosphatase 6)
- efnb3b (ephrin B3b)
- egr2b (early growth response 2b)
- etfa (electron transfer flavoprotein subunit alpha)
- ezh2 (enhancer of zeste 2 polycomb repressive complex 2 subunit)
- fbln5 (fibulin 5)
- fbxo5 (F-box protein 5)
- fgf8a (fibroblast growth factor 8a)
- fgfr1a (fibroblast growth factor receptor 1a)
- fmn2b (formin 2b)
- foxl2a (forkhead box L2a)
- gas6 (growth arrest specific 6)
- gbx2 (gastrulation brain homeobox 2)
- gjd1a (gap junction protein delta 1a)
- gjd2a
- gmds (GDP-mannose 4,6-dehydratase)
- her8a (hairy-related 8a)
- hes3 (hes family bHLH transcription factor 3)
- hnf1ba (HNF1 homeobox Ba)
- hoxb1a (homeobox B1a)
- hoxb1b (homeobox B1b)
- hsbp1b (heat shock factor binding protein 1b)
- ift88 (intraflagellar transport 88 homolog)
- inppl1a (inositol polyphosphate phosphatase like 1a)
- kcnab2b (potassium voltage-gated channel subfamily A regulatory beta subunit 2b)
- kcnh1a (potassium voltage-gated channel subfamily H member 1a)
- kcnh1b (potassium voltage-gated channel subfamily H member 1b)
- kifbp (kinesin family binding protein)
- lamc1 (laminin subunit gamma 1)
- lingo1b (leucine rich repeat and Ig domain containing 1b)
- lrp5 (low density lipoprotein receptor-related protein 5)
- macroh2a2 (macroH2A.2 histone)
- mcm5 (minichromosome maintenance complex component 5)
- mycbp2 (MYC binding protein 2)
- myrf (myelin regulatory factor)
- nbeaa (neurobeachin a)
- notch1a (notch receptor 1a)
- npas4l (neuronal PAS domain protein 4 like)
- olfm2a (olfactomedin 2a)
- pbx4 (pre-B-cell leukemia transcription factor 4)
- ppp1r12a (protein phosphatase 1, regulatory subunit 12A)
- rest (RE1-silencing transcription factor)
- rgs4 (regulator of G protein signaling 4)
- robo3 (roundabout, axon guidance receptor, homolog 3 (Drosophila))
- slc26a2 (solute carrier family 26 member 2)
- smad5 (SMAD family member 5)
- smchd1 (structural maintenance of chromosomes flexible hinge domain containing 1)
- sox3 (SRY-box transcription factor 3)
- sox32 (SRY-box transcription factor 32)
- spry4 (sprouty homolog 4 (Drosophila))
- tdgf1 (teratocarcinoma-derived growth factor 1)
- tjp1b (tight junction protein 1b)
- trappc11 (trafficking protein particle complex subunit 11)
- vps11 (VPS11 core subunit of CORVET and HOPS complexes)
- wfs1b (Wolfram syndrome 1b (wolframin))
- wwtr1 (WW domain containing transcription regulator 1)
- zdhhc17 (zDHHC palmitoyltransferase 17)
